microRNA set: negative regulation of protein-containing complex assembly (GO:0031333)
Species: Rattus norvegicus
Database: miEAA, GO Annotations indirect mature

microRNAs (4):
- rno-miR-30a-5p
- rno-miR-31a-5p
- rno-miR-378a-3p
- rno-miR-378a-5p
